GO term: regulation of myoblast fusion
Species: Rattus norvegicus
Database: Gene Ontology annotations
Description: Any process that modulates the frequency, rate or extent of myoblast fusion.
Identifier: GO:1901739
Parent terms: is a regulation of syncytium formation by plasma membrane fusion
Regulates: regulates myoblast fusion
Child terms with annotated genes: negative regulation of myoblast fusion (4); positive regulation of myoblast fusion (17)
Aspect: biological process
Evidence codes: IBA biological aspect of ancestor; ISO sequence orthology; ISS sequence or structural similarity

Genes annotated directly (2):
- Plekho1 (pleckstrin homology domain containing O1): involved in, IBA
- Myog (myogenin): involved in, ISS; ISO

Further genes annotated to more specific terms (21):
Il4r, Cd53, Capn2, Il4, Tnfsf14, Nfatc2, Ripor2, Il36g, Cflar, Flt3lg, Tmem182, Ehd2, Mapk14, Cxcl9, Gdf15, Cxcl12, Adgrb1, Ehd1, Myod1, Scgb3a1, Cxcl10
